Transcription factor: ASH1L (ASH1 like histone lysine methyltransferase)
Species: Homo sapiens
Database: ChEA3, Enrichr query co-occurrence library
Content: the 300 genes that most often appear with the factor in gene lists submitted for enrichment analysis

Co-occurring genes (298):
KMT2C TNRC6B NCOA3 CREBBP KMT2E EP300 MED13L ANKRD11 CHD2 SRCAP SRRM2 TRIO FOXP1 PTEN ARID1B ARHGAP5 CHD6 WDFY3 BIRC6 ERBIN BPTF PRRC2C POGZ AFF4 NIPBL
MYCBP2 NCKAP1 ATRX SETD5 ARID1A NFAT5 MACF1 TAOK1 SMG1 NSD1 KMT2A HUWE1 USP34 AKAP9 SPAG9 TBL1XR1 DYRK1A CUL3 WNK1 CHD9 ANK2 MED13 SON NF1 UTRN
BRWD1 TRIP12 KMT5B RFX7 TRAF3 AHNAK MYH10 PIK3R1 KDM5B CEP350 DST JMJD1C ANKRD12 NCOR1 WAC LCOR ATP1B1 KAT6A RERE SETD2 FBXO11 ANKRD17 UBR5 HECTD1 KDM6B
TCF7L2 MYO9A ADNP GSK3B HHAT ZNF292 MBD5 KIF1B DYNC1H1 NCOA6 PDPK1 SMARCA4 SPTBN1 PHC3 AKAP13 PHIP HERC1 MYO9B RNASE12 SPEN MGAM DDX6 CTNNB1 DNMT3A FRYL
CLTC USP9X MBNL1 CHD8 APC INTS6 UBR4 SBNO1 SMARCA2 MBD1 RBM39 LNPEP NOTCH2 DICER1 ARHGEF12 VPS13B CSDE1 NKTR ZNF148 ZBTB20 EPRS1 REV3L BMPR2 BAZ2B DDR2
KIF5B UBR3 RSF1 NCOA2 EP400 ROCK1 ATP2A2 VPS13C PNISR HELZ CPEB4 ROCK2 BOD1L1 CDC42BPB RNF38 BCL11A ARID4B TPR LRP6 HNRNPU IQGAP1 DDX3X SCN2A IL6ST NFIB
EGR1 KAT6B LPP CHD4 PHF2 PRRC2B GIGYF1 CHD3 TRIM33 AFF1 NCOR2 HIPK3 GOLGA4 CBL BCLAF1 TNRC6A MALAT1 HIPK2 SCAF11 AGO2 CHD1 TRRAP CNOT1 MIB1 BBX
RTN4 MYT1L MAPK1 DDX17 BAZ2A MYO5A SF3B1 PHF21A VPS13D CHD7 PUM1 POLR1G CTDSP2 CDC42BPA ZMIZ1 GOLGB1 QSER1 CAMSAP2 RICTOR PLEC PPP1R12A MYH9 KAT2B DIP2A RANBP2
PRKDC NBEA MAN1A2 UBN2 TET2 PXDN ANK3 ZMYND11 SRPK2 ATF7IP ATM HOOK3 DOT1L KIDINS220 CTCF NUFIP2 IGF1R NCOA1 SPAST EFNA2 INSL6 ZNF638 BHLHE40 SYNE1 MAP1B
RAPGEF2 NRIP1 RAPGEF6 PTPN18 APP ITPR1 PUM2 HOOK1 HERC2 NUAK1 ATP2B1 NFIA TTC3 ASXL2 NR2C2 GNPDA1 COLEC11 TXNIP SLC38A2 NR3C1 JAK1 ZFHX3 KMT2B OGT EIF4G3
HIVEP2 PHF3 AAK1 ATXN1 JUN UBE3A RREB1 GLS2 QRICH1 CLOCK AKT3 TANC2 ARHGAP21 OGA ATP1A1 AHDC1 PSD3 HIPK1 ITSN2 FOS GRIN2B PIKFYVE SYNE2 KDM5A FAT1
NLRP6 GABRB3 NSD3 ARID5B AKAP11 FBXW7 TNPO1 DOCK5 FLNB GPATCH8 ZC3H11A RB1CC1 HIF1A LYST STAT3 AHCTF1 PKN1 DMXL1 IGF2R INO80D HSPA8 STAG2 ZFR
